Gene list: Cystadenofibroma
Species: Homo sapiens
Database: Harmonizome dataset DisGeNET Gene-Disease Associations
Description: An adenofibroma that is composed_of epithelial ovarian tissue. (Human Disease Ontology, DOID_5482)
Link: https://www.disgenet.org/browser/0/1/0/C0334317
Set type: disease
Association: gene-disease associations curated from genetic association studies
Measurement: genetic association by data aggregation from genome-wide association and other genetic association studies

Genes (7):
ARID1A, CDKN1B, CIB1, CKS1B, MET, PIK3CA, SKP2
